# BARHL2 (BarH like homeobox 2)

Organism: Homo sapiens
Source: ChEA3 tissue library, brain
Content: genes co-expressed with the factor in samples of this tissue

Co-expressed genes (300):
GABRA6 CBLN3 PRR35 GRM4 CRTAM LCN8 NXPH3 PVALB GRIN2C AVPR2 FAT2 DAO IL16 GNG13 SLC22A31 PCP2 CHGB DAB2IP GABRD TNXB CHN2 SHISA8 TLE2 TIAM1 SPOCK2
TSPAN9 KCNK9 KCNC1 SPTB CAMKK2 ABLIM1 KCTD2 AC072052.7 ZP2 BARHL1 ZIC1 MDGA1 SEMA3G PLK5 WSCD2 DOC2B NPTX1 KRT31 LMAN1L SYT2 KCNC3 TMEM151B PPFIA4 ALDOC CSDC2
ZIC4 TUBB4A NRXN2 CDH22 IQSEC3 AP002530.2 MTCL2 SKI SLC8A2 NRIP2 CLDN9 KCND2 CBX7 PKD1 ITM2B ATP6V1G2 MTCL1 TLE5 SCN1B SLC1A6 PPP2R5B ABTB1 MCF2L MTSS2 CRTC1
KLC2 CDC42BPG CASP12 SPOCK1 TMEM63C GRAMD1B TEF RAB37 GRID2IP FAM131C CLSTN3 SLC12A5 DHFRP2 SH3GL2 HPCAL1 HID1 SPPL2C NISCH KCNK1 PRRT2 CPLX2 FBXO31 ATP1A1 TPCN1 PHYHIP
FAM131B ADAM11 CA4 CHRD CALN1 CADM3 ARHGEF33 NDRG4 ZBTB18 ENO2 NDRG2 PLCXD3 ATN1 BCL6 SYNGR1 PDIA2 CKMT1B AC000078.5 SAMD14 AJM1 KLF9 HTR5A MAPK8IP3 RP5-1187M17.10 ZFYVE28
STX1B ABLIM3 TLR9 NFIX RBFOX3 NR1D1 HSD11B1 EEF1A2 TMEM178A ATP1A3 GAS7 INPP5J ARHGAP23 RGS11 GRID2 ANK1 RELN ATP1B2 KIAA0513 CAMK2B GOLGA7B STXBP1 GRM1 TMCC2 NIPAL3
FSTL5 CA10 AC138969.4 INPP5A DNAJB2 SRCIN1 KCNJ9 MEF2D GPR162 APBB1 DLG4 SHANK1 MICAL2 GABBR1 PLCH2 SCAMP5 DIRAS2 CAMTA2 CA8 EN2 PLEKHG5 RNF112 WBP2 CRHR1 SHANK3
FAIM2 MT-ND2 CIC SNAP91 CNTNAP1 SLC6A7 SPINK6 CTSF CRY2 SPTBN2 HR THRA SCRT1 RASGRF1 MAPK8IP2 ARHGEF25 GRK2 PIP5K1C CCDC88B SHF CCDC85C SEPTIN4 PPM1H ARHGEF10L FLT3
MYZAP MINK1 MMP24 CLSTN1 GALNT9 MAPKBP1 SPHKAP CADPS2 KNDC1 SHISA6 ATP2A3 TRMT9B MT-ND4L FKBP8 JAML PRKCZ SLC6A17 TOMM20P3 ACAP3 TPRN PTK2B KCNJ12 IQSEC2 SPTBN5 IGSF8
CBLN1 ABCA2 PRRT1 MADD SCN2B GDI1 MAPRE3 CPE CACNA1G CADM4 AKAIN1 SCN4B MLLT6 FOXO4 TOM1L2 PSD2 GRINA CACNA1A ZBTB4 RPS6KA4 HRH3 RAP1GAP2 TRIM3 SFTPA2 OGDHL
PRSS3P4 PACSIN1 KCTD8 PDZD4 KIFC2 ANKH RP11-216L13.21 SLC22A17 DNM1 GGT7 RIT2 ABCG4 GPRC5C MGAT3 CLIP3 RUSC2 BRSK1 TUBA8 YPEL4 VWC2 CLCNKA ALOX5 ABCC8 CDKN1B FXYD1
RAB26 CARMIL3 HCN2 TMEM145 VSIG8 STMN3 CCNP LMTK1 CACNG7 DISP2 PPP1R9B IQSEC1 GNAO1 AC255361.1 SNAP25 ATP6V0E2 NCDN KIF1A ILRUN TIMP4 SBF1 UNC5A TNFRSF25 ATP2B2 COL27A1
